glutamate metabolic process
Candida tropicalis MYA-3404, Gene Ontology annotations

The chemical reactions and pathways involving glutamate, the anion of 2-aminopentanedioic acid.

Identifier: GO:0006536
Synonyms: glutamate metabolism; glutamic acid metabolic process; glutamic acid metabolism
Parent terms: is a amino acid metabolic process; is a dicarboxylic acid metabolic process
Aspect: biological process
Evidence codes: IEA electronic annotation

Genes annotated directly (2):
- CTRG_03472 (uncharacterized protein): acts upstream of or within, IEA
- GAD1 (glutamate decarboxylase): acts upstream of or within, IEA
